TLE4 (Homo sapiens): relations recorded in curated interaction databases

TLE4 interacts with AR (IntAct/BioGRID) [PMID 33640491]; ARHGAP24 (BioGRID) [PMID 36168627]; ARMC8 (IntAct/BioGRID) [PMID 28514442, 33961781]; ATXN1 (IntAct/BioGRID) [PMID 25959826]; BAG2 (BioGRID) [PMID 33961781]; BRCA1 (BioGRID) [PMID 22990118]; CCDC183 (IntAct/BioGRID) [PMID 26186194, 28514442, 33961781]; CCT2 (BioGRID) [PMID 33961781]; CCT7 (IntAct/BioGRID) [PMID 28514442]; CRYAA (BioGRID) [PMID 24453475]; CUX1 (BioGRID) [PMID 19332113]; EIPR1 (BioGRID) [PMID 26186194]; EN1 (IntAct/BioGRID) [PMID 33961781, 35140242]; ETV6 (BioGRID) [PMID 10811620, 12153506]; FEV (IntAct/BioGRID) [PMID 35140242]; FEZF1 (BioGRID) [PMID 33961781]; FMR1 (BioGRID) [PMID 33361760]; FOXB1 (IntAct/BioGRID) [PMID 25609649]; FOXI1 (IntAct/BioGRID) [PMID 35140242]; FOXL1 (IntAct/BioGRID) [PMID 35140242]; FOXP1 (BioGRID) [PMID 10811620, 12153506]; GATA2 (IntAct/BioGRID) [PMID 35140242]; H4C9 (BioGRID) [PMID 33361760]; HDAC1 (BioGRID) [PMID 11266540]; HES6 (BioGRID) [PMID 33961781].
TLE4 interacts with HLX (IntAct/BioGRID) [PMID 28514442, 33961781]; HNRNPUL1 (BioGRID) [PMID 33361760]; HSPA1A (BioGRID) [PMID 33961781]; HSPA1B (BioGRID) [PMID 33961781]; HSPA7 (BioGRID) [PMID 33961781]; IGF2BP1 (BioGRID) [PMID 33361760]; IGF2BP3 (BioGRID) [PMID 33361760]; ISX (IntAct/BioGRID) [PMID 33961781, 35140242]; KBTBD4 (BioGRID) [PMID 33417871]; KLF12 (IntAct/BioGRID) [PMID 35140242]; KPNA3 (BioGRID) [PMID 33361760]; KPRP (BioGRID) [PMID 33361760]; LIG4 (BioGRID) [PMID 22990118]; LRRK2 (IntAct) [PMID 31046837]; MAEA (BioGRID) [PMID 33961781]; MAPT (IntAct) [PMID 26269332]; MAT1A (BioGRID) [PMID 33361760]; MFAP4 (BioGRID) [PMID 33961781]; MKLN1 (IntAct/BioGRID) [PMID 28514442]; MSX1 (HPRD) [PMID 16002402]; NUP62 (IntAct/BioGRID) [PMID 32296183]; OTX1 (HPRD) [PMID 15105370]; OTX2 (HPRD) [PMID 15105370]; PAX5 (BioGRID/HPRD) [PMID 10811620, 12153506]; PAX6 (IntAct/BioGRID) [PMID 35140242].
TLE4 interacts with PAX7 (IntAct/BioGRID) [PMID 35140242]; PAX8 (IntAct/BioGRID) [PMID 35140242]; PAX9 (IntAct/BioGRID) [PMID 35140242]; POU2F1 (HPRD) [PMID 16002402]; POU2F2 (BioGRID) [PMID 16103132]; PPM1B (BioGRID) [PMID 22169276]; PRDM1 (IntAct/BioGRID) [PMID 35140242]; PRKD2 (BioGRID) [PMID 30652415]; PRMT5 (BioGRID) [PMID 22169276]; PSPH (BioGRID) [PMID 33361760]; QPRT (BioGRID) [PMID 26186194]; RIPPLY1 (IntAct/BioGRID) [PMID 28514442, 33961781]; RIPPLY2 (IntAct/BioGRID) [PMID 28514442, 33961781]; RIPPLY3 (BioGRID) [PMID 33961781]; SIX6 (BioGRID) [PMID 33961781]; SMG7 (BioGRID) [PMID 29395067]; SP7 (IntAct/BioGRID) [PMID 35140242]; SRPK2 (BioGRID) [PMID 23602568]; SYNE1 (BioGRID) [PMID 33361760]; SYNE2 (BioGRID) [PMID 33361760]; TBR1 (IntAct/BioGRID) [PMID 35140242]; TBX20 (IntAct/BioGRID) [PMID 26186194, 28514442, 33961781]; TBXT (IntAct/BioGRID) [PMID 35140242]; TF (BioGRID) [PMID 33361760]; TLE1 (IntAct/BioGRID) [PMID 16314515, 24981860, 28514442, 33961781].
TLE4 interacts with TLE2 (IntAct/BioGRID) [PMID 24981860, 28514442, 33961781]; TLE3 (IntAct/BioGRID) [PMID 24981860, 28514442, 33961781]; TLE5 (IntAct/BioGRID) [PMID 24981860, 28514442, 33961781]; TLX1 (IntAct/BioGRID) [PMID 35140242]; TLX2 (IntAct/BioGRID) [PMID 35140242]; TLX3 (IntAct/BioGRID) [PMID 35140242]; TNIP2 (BioGRID) [PMID 27609421]; TNNI2 (IntAct/BioGRID) [PMID 28514442, 33961781]; TRIM67 (BioGRID) [PMID 36215168]; UBP1 (BioGRID) [PMID 33961781]; UBQLN1 (BioGRID) [PMID 33361760]; VENTX (IntAct/BioGRID) [PMID 28514442, 33961781]; VIRMA (BioGRID) [PMID 29507755]; VSX1 (IntAct/BioGRID) [PMID 35140242]; WDR77 (BioGRID) [PMID 22169276]; YBX1 (BioGRID) [PMID 33361760]; ZMYND19 (IntAct/BioGRID) [PMID 28514442, 33961781]; ZNF521 (BioGRID) [PMID 10811620, 12153506].
TLE4 is in a complex with POU2F2 (CORUM) [PMID 16103132].